SOX8
Homo sapiens, Harmonizome dataset Pathway Commons Protein-Protein Interactions

SRY (sex determining region Y)-box 8. This gene encodes a member of the SOX (SRY-related HMG-box) family of transcription factors involved in the regulation of embryonic development and in the determination of the cell fate. The encoded protein may act as a transcriptional activator after forming a protein complex with other proteins. This protein may be involved in brain development and function. Haploinsufficiency for this protein may contribute to the mental retardation found in haemoglobin H-related mental retardation (ART-16 syndrome). [provided by RefSeq, Jul 2008] (NCBI Entrez Gene Database, 30812)

Link: http://www.ncbi.nlm.nih.gov/gene/30812
Set type: interacting protein
Association: protein-protein associations from low-throughput or high-throughput protein-protein interaction data
Measurement: association by data aggregation

Genes (19):
EGR2, OLIG2, UTF1, NOD1, TCF12, DLX5, UBC, SOX2, HHEX, SP1, JUN, NR5A1, JAM2, CEBPA, PAX3, POU3F3, MMP1, HOXC11, POU5F1
